Organism: Homo sapiens
Source: CellMarker 2.0
Tissue: Brain
Condition: Melanoma

Marker genes (1):
- CD163 (CD163 molecule): experiment (PMID 34691054)

Cell type: Immune suppressive macrophage, Brain, Melanoma
Papers: CD11c+CD163+ Cells and Signal Transducer and Activator of Transcription 3 (STAT3) Expression Are Common in Melanoma Leptomeningeal Disease. Frontiers in immunology 2021 (PMID 34691054)
